# TE6

Organism: Homo sapiens
Source: Harmonizome dataset CCLE Cell Line Gene Mutation Profiles
Set type: cell line
Association: gene-cell line associations by mutation of gene in cell line
Measurement: gene mutation by hybrid capture sequencing

A immortal human esophagus-derived cell line cell that has the characteristics: Highly differentiated squamous carcinoma (esophagus), not transplantable to nude mouse.  A culture submitted to the Cell Resource Center for Biomedical Research was found to be contaminated with mycoplasma. Progeny were cured by Treatments with BM Cyclin and MC210. TKG0257 (Deposited from Tohoku Univ.). (Cell Line Ontology, CLO_0051376)

Genes (102):
- ADAM22 (ADAM metallopeptidase domain 22)
- ADAM28 (ADAM metallopeptidase domain 28)
- ADCK1 (aarF domain containing kinase 1)
- ADGRG4 (adhesion G protein-coupled receptor G4)
- AKAP12 (A-kinase anchoring protein 12)
- AKAP6 (A-kinase anchoring protein 6)
- ALPK1 (alpha kinase 1)
- ALPK2 (alpha kinase 2)
- ALS2 (alsin Rho guanine nucleotide exchange factor ALS2)
- AMER1 (APC membrane recruitment protein 1)
- AR (androgen receptor)
- ASPH (aspartate beta-hydroxylase)
- ATP10A (ATPase phospholipid transporting 10A (putative))
- ATRX (ATRX chromatin remodeler)
- AURKC (aurora kinase C)
- BCL2A1 (BCL2 related protein A1)
- BCL3 (BCL3 transcription coactivator)
- BMP4 (bone morphogenetic protein 4)
- BTG1 (BTG anti-proliferation factor 1)
- CACNB2 (calcium voltage-gated channel auxiliary subunit beta 2)
- CARD11 (caspase recruitment domain family member 11)
- CDC42BPB (CDC42 binding protein kinase beta)
- CDK11B (cyclin dependent kinase 11B)
- CEP43 (centrosomal protein 43)
- CHD1 (chromodomain helicase DNA binding protein 1)
- CHD8 (chromodomain helicase DNA binding protein 8)
- CLTCL1 (clathrin heavy chain like 1)
- COL14A1 (collagen type XIV alpha 1 chain)
- CREB3L2 (cAMP responsive element binding protein 3 like 2)
- CSMD3 (CUB and Sushi multiple domains 3)
- CSPP1 (centrosome and spindle pole associated protein 1)
- CYP1B1 (cytochrome P450 family 1 subfamily B member 1)
- DACH1 (dachshund family transcription factor 1)
- DUSP6 (dual specificity phosphatase 6)
- EDNRB (endothelin receptor type B)
- EGF (epidermal growth factor)
- EPHA6 (EPH receptor A6)
- FER (FER tyrosine kinase)
- FLCN (folliculin)
- FLI1 (Fli-1 proto-oncogene, ETS transcription factor)
- FOXP1 (forkhead box P1)
- GRIA3 (glutamate ionotropic receptor AMPA type subunit 3)
- GUCY2C (guanylate cyclase 2C)
- HGF (hepatocyte growth factor)
- HIF1A (hypoxia inducible factor 1 subunit alpha)
- HNF1A (HNF1 homeobox A)
- IL1RAP (interleukin 1 receptor accessory protein)
- ILK (integrin linked kinase)
- ITPR2 (inositol 1,4,5-trisphosphate receptor type 2)
- KDM5A (lysine demethylase 5A)
- KLK7 (kallikrein related peptidase 7)
- KMT2A (lysine methyltransferase 2A)
- KMT2C (lysine methyltransferase 2C)
- LAMA1 (laminin subunit alpha 1)
- LIMK2 (LIM domain kinase 2)
- LRRC2 (leucine rich repeat containing 2)
- MAML3 (mastermind like transcriptional coactivator 3)
- MAP2K5 (mitogen-activated protein kinase kinase 5)
- MAP3K1 (mitogen-activated protein kinase kinase kinase 1)
- MAP3K14 (mitogen-activated protein kinase kinase kinase 14)
- MAP3K4 (mitogen-activated protein kinase kinase kinase 4)
- MAP3K5 (mitogen-activated protein kinase kinase kinase 5)
- MAPK14 (mitogen-activated protein kinase 14)
- MCF2 (MCF.2 cell line derived transforming sequence)
- MLLT10 (MLLT10 histone lysine methyltransferase DOT1L cofactor)
- MYH10 (myosin heavy chain 10)
- MYLK (myosin light chain kinase)
- NCAM1 (neural cell adhesion molecule 1)
- NFIA (nuclear factor I A)
- NFKBIA (NFKB inhibitor alpha)
- NPAP1 (nuclear pore associated protein 1)
- NPM1 (nucleophosmin 1)
- NR1H2 (nuclear receptor subfamily 1 group H member 2)
- PAX3 (paired box 3)
- PDE4DIP (phosphodiesterase 4D interacting protein)
- PGR (progesterone receptor)
- PIK3C2A (phosphatidylinositol-4-phosphate 3-kinase catalytic subunit type 2 alpha)
- PIK3C2G (phosphatidylinositol-4-phosphate 3-kinase catalytic subunit type 2 gamma)
- PLK4 (polo like kinase 4)
- PPARGC1A (PPARG coactivator 1 alpha)
- PRKACB (protein kinase cAMP-activated catalytic subunit beta)
- PRKCA (protein kinase C alpha)
- PRKDC (protein kinase, DNA-activated, catalytic subunit)
- PTPN22 (protein tyrosine phosphatase non-receptor type 22)
- RASGRF1 (Ras protein specific guanine nucleotide releasing factor 1)
- RBPJ (recombination signal binding protein for immunoglobulin kappa J region)
- RECQL4 (RecQ like helicase 4)
- RPS6KB1 (ribosomal protein S6 kinase B1)
- STK25 (serine/threonine kinase 25)
- STK31 (serine/threonine kinase 31)
- STRADA (STE20 related adaptor alpha)
- TAOK1 (TAO kinase 1)
- TEC (tec protein tyrosine kinase)
- TNK1 (tyrosine kinase non receptor 1)
- TP53 (tumor protein p53)
- TP63 (tumor protein p63)
- TRPS1 (transcriptional repressor GATA binding 1)
- TSSK3 (testis specific serine kinase 3)
- TTN (titin)
- TWF1 (twinfilin actin binding protein 1)
- VDR (vitamin D receptor)
- VEGFC (vascular endothelial growth factor C)
